Organism: Mus musculus
Source: PTMsigDB
Category: kinase substrate sites curated by PhosphoSitePlus

Substrates and sites (54):
- Adam17 (a disintegrin and metallopeptidase domain 17): T735
- Aebp1 (AE binding protein 1): T1003
- Akt1 (Akt serine/threonine kinase 1): T308
- Atf2 (activating transcription factor 2): T53
- Bcl2 (B cell leukemia/lymphoma 2): S70
- Bcl2l11 (BCL2 like 11): S55; S65; S100; T112
- Cebpb (CCAAT/enhancer binding protein beta): T188
- Cfl1 (cofilin 1, non-muscle): T25
- Cnn3 (calponin 3, acidic): S293
- Egr1 (early growth response 1): S26
- Elk1 (ETS transcription factor ELK1): S390; T337; S325; S423; S384
- Esr2 (estrogen receptor 2 (beta)): S87; S105
- Ets2 (Ets proto-oncogene 2, transcription factor): T72
- Etv1 (ets variant 1): S146; T139; T143; S94
- Foxo1 (forkhead box O1): S326
- Foxo3 (forkhead box O3): S293
- Gata1 (GATA binding protein 1): S26
- Gata6 (GATA binding protein 6): S264
- Gja1 (gap junction protein, alpha 1): S282; S279
- Grm5 (glutamate receptor, metabotropic 5): S1158
- Irf3 (interferon regulatory factor 3): S171
- Irs1 (insulin receptor substrate 1): S612
- Jun (Jun proto-oncogene, AP-1 transcription factor subunit): S73; S63
- Junb (jun B proto-oncogene, AP-1 transcription factor subunit): S256
- Kcnd2 (potassium voltage-gated channel, Shal-related family, member 2): S616
- Klf4 (Kruppel-like transcription factor 4 (gut)): S132
- Ksr1 (kinase suppressor of ras 1): S443
- Map2k1 (mitogen-activated protein kinase kinase 1): T292; T386
- Mapkapk2 (MAP kinase-activated protein kinase 2): T208; T320
- Ndel1 (nudE neurodevelopment protein 1 like 1): T219
- Nfatc4 (nuclear factor of activated T cells, cytoplasmic, calcineurin dependent 4): S676
- Noxa1 (NADPH oxidase activator 1): Y252
- Nr5a1 (nuclear receptor subfamily 5, group A, member 1): S203
- P42225: S727
- P84244: S28
- Pgr (progesterone receptor): S294
- Pla2g4a (phospholipase A2, group IVA (cytosolic, calcium-dependent)): S505
- Ppp1r1a (protein phosphatase 1, regulatory inhibitor subunit 1A): S67
- Prkca (protein kinase C, alpha): T638
- Ptk2 (PTK2 protein tyrosine kinase 2): S910
- Pxn (paxillin): S83; S130
- Ranbp3 (RAN binding protein 3): S58
- Rcan1 (regulator of calcineurin 1): S165
- Rps6ka1 (ribosomal protein S6 kinase A1): S369
- Rps6ka3 (ribosomal protein S6 kinase A3): S386
- Rreb1 (ras responsive element binding protein 1): S970; S161
- Shc1 (src homology 2 domain-containing transforming protein C1): S36
- Srrm2 (serine/arginine repetitive matrix 2): S1068
- Star (steroidogenic acute regulatory protein): S232
- Stmn1 (stathmin 1): S25
- Stxbp1 (syntaxin binding protein 1): S241; T574
- Tal1 (T cell acute lymphocytic leukemia 1): S122
- Th (tyrosine hydroxylase): S31
- Trp53 (transformation related protein 53): S18

Kinase: ERK1/Mapk3
